Gene set: hsa-miR-4459
Species: Homo sapiens
Database: Harmonizome dataset TargetScan Predicted Conserved microRNA Targets
Link: http://www.targetscan.org/cgi-bin/targetscan/vert_70/targetscan.cgi?mirg=hsa-miR-4459
Set type: microRNA
Association: target gene-microRNA associations predicted using conserved miRNA seed sequences
Measurement: association by computational motif search

Genes (346):
SMAD7 PLEK STMN1 SDK2 CORO2B SIMC1 CLTB GALNT7 IFT52 RICTOR ZDHHC22 ARNT FZD1 RNF20 PDCD10 SMPX RND2 TSHZ2 ZC3H7A LONRF1 SLC4A9 DVL3 SINHCAF CRCT1 SPRY1
LINC03040 SLC25A14 SERTAD3 NFX1 NGFR CEP350 PIM2 LPCAT1 ATG13 SMG1 SHANK2 RNF122 SMIM21 ACIN1 IGF2 CTSC NXPH3 REPIN1 COQ9 PTMS SLC26A9 ZG16 CDC20B KCNN2 SHANK3
KCNJ14 GPR26 APH1A SCN2B THRAP3 NYAP1 KRT75 SETX DYRK1B TET3 MGA RAB5B PLCD3 BZW1 F11R LARP1 RHOG LBH USP15 LRRC14 SEZ6 BMPR2 ZNF664 HOXC6 SPATA31D3
FOSL1 NUMBL TPPP DCAF7 PAK1 TGIF2 NMUR1 WNK1 LRRN3 VANGL2 KCNF1 TSPYL5 DDX31 FHIP2A FA2H ADD1 SLC38A3 CTTNBP2NL GOLGA1 NIT1 MYO18A YBX2 DNAJC16 DOCK3 ONECUT2
SH2D2A SLC24A4 FUBP1 DELE1 FCGRT PVALB CASZ1 KDM5C TUSC2 SLC4A8 SMURF1 FNBP1 ARHGAP1 SOCS3 SLC31A1 RPL29 DLX3 DMWD CTDSPL RANBP2 CHD3 DPYSL5 HOMEZ ABI2 PRR3
NLK ACVR2B MCM8 SNX11 SYT11 PSME3 SYNPO2L HSPG2 CPSF4 IHH ACADSB RASSF1 DORIP1 CLIP4 PIF1 ZFYVE1 MICU1 FGF9 CDCA8 CNTFR RAB40C TEX261 EFNB1 CAPN1 NTN1
GALNT16 TTN TMEM51 SH2D4B CNPPD1 HSD17B8 FAM13A CPLX1 CAPN5 NOMO3 PAX7 NOMO2 PFKFB2 NOMO1 SENP5 CACNB3 GNL1 RYBP SYDE1 ZNF346 NALF2 CORO6 NANOS2 UBOX5 MBD6
GEMIN7 TPM4 DISP2 PALM UBQLN4 E2F4 IKBKE FRMD4A AKAP13 KREMEN1 PPP2R2A CLUH BAIAP2 RNPEPL1 GPT2 ASH1L PACS1 HTRA2 PHLDB1 KIF1C SUV39H1 DCX ANKRD34A ACP7 PPP1R7
MOSMO SSX2IP CELF6 PWWP2A MANF STEAP3 TPBGL SNX1 CAMK2A CYGB CTNND1 ATP1B4 MANBAL ST8SIA2 AK4 CACNB1 HIF1AN CDC42SE1 GUCD1 MLLT1 BLCAP SALL2 HAAO SRRM3 SPEG
ITPKC RANBP10 NLRC5 BBC3 LRRC10B CYB5R5 PLEKHG5 TLK2 WIPF2 STAT3 C9orf72 POU2F2 GMPR2 C19orf47 MAP3K3 CLIP3 ZNF710 GLP1R MED1 ARHGEF12 SEMA3G VWA1 PHOSPHO1 MOCS1 DCAF11
GNS PRKCE S1PR2 CFAP44 CACNG4 SZRD1 CRELD1 SLC36A1 SMG6 RUNX1T1 CLCN5 PACSIN1 ARIH2 SF3A1 ANKRD52 BCORL1 CELSR1 RIMBP2 TBC1D30 PAX5 SAP30BP NUCKS1 TRMT61A AREL1 GPRIN1
SLC12A4 KIF21B CBL CDIP1 STIMATE NHSL3 ZMYM2 SLAMF8 RAB3B ZBTB42 NEURL1B PAX6 WIZ BCL7A CHST1 SPATA2 GNAI2 SLC8B1 PURB GFRA1 RIMS4 FAIM2 PRKAB2 TP53INP2 SLF2
MRO CCDC93 TK2 OPN1MW SLC7A1 KPNA6 NOVA1 ADGRL1 DPY19L3 LOC100130705 TSC1 SHC1 DDX6 IMPDH1 DIAPH1 ANKRD40 FBXO33 ATF7 ATXN1L GRIK3 TRABD2B ATXN7L3 ALX4 SMAD3 TMOD2
ANK1 ARL3 FZD5 STK35 CCDC85C ARPIN-AP3S2 AP3S2 KLF13 MEX3A NFAM1 PDPK1 TANC2 VPS53 MIDEAS ZNF275 C10orf105 SMPD3 ZNF618 HEMK1 ZNF609 SHISA7
